Organism: Drosophila melanogaster
Source: FlyEnrichr library GO Biological Process GeneRIF
Set type: genes linked to the term through PubMed papers that mention both

Genes (10):
org-1, Nedd4, C3G, ths, mir-1, 192347, htl, twi, Mef2, FRG1

Set: adult somatic muscle development (GO:0007527)
